GO term: histone H3K14ac reader activity
Species: Canis lupus familiaris
Database: Gene Ontology annotations
Description: A histone reader that recognizes a histone H3 acetylated at lysine 14.
Identifier: GO:0140015
Parent terms: is a histone H3 reader activity
Aspect: molecular function
Evidence codes: IEA electronic annotation

Genes annotated directly (2):
- BRD2 (bromodomain containing 2): enables, IEA
- ZMYND8 (zinc finger MYND-type containing 8): enables, IEA
